Gene set: clathrin-coated endocytic vesicle
Species: Homo sapiens
Database: Harmonizome dataset COMPARTMENTS Curated Protein Localization Evidence Scores
Description: A clathrin-coated, membrane-bounded intracellular vesicle formed by invagination of the plasma membrane around an extracellular substance. (Gene Ontology, GO_0045334)
Set type: cellular component
Association: protein-cellular component associations by integrating evidence from manual literature curation
Measurement: association by literature curation

Genes (39):
RAB35, AP2S1, TYRP1, AP2A1, CLTA, HLA-DPA1, HLA-DRB3, HLA-DRB1, HLA-DRB4, HLA-DRB5, CD74, HLA-DRA, HLA-DPB1, AP2M1, CLTC, CD207, FCGR1BP, FCGR1A, SH3GL2, HLA-DQB1, SGIP1, HLA-DQB3, HLA-DQB2, HLA-DQA1, HLA-DQA2,
AP2B1, DVL2, CTLA4, AP2A2, LDLR, APOB, ROR2, FZD2, FZD4, FZD5, WNT5A, EPN2, LMBRD1, EPS15
